TBA (M98.0)
Homo sapiens, Blood transcription modules (Li and others, 2014)

Genes (18):
- ADH7 (alcohol dehydrogenase 7 (class IV), mu or sigma polypeptide)
- BPIFA1 (BPI fold containing family A member 1)
- CYP11B1 (cytochrome P450 family 11 subfamily B member 1)
- DEFA5 (defensin alpha 5)
- DMD (dystrophin)
- EPPIN (epididymal peptidase inhibitor)
- ERBB4 (erb-b2 receptor tyrosine kinase 4)
- GFRA3 (GDNF family receptor alpha 3)
- GRIN2B (glutamate ionotropic receptor NMDA type subunit 2B)
- HOXC10 (homeobox C10)
- HTR3B (5-hydroxytryptamine receptor 3B)
- NDNF (neuron derived neurotrophic factor)
- NOS1AP (nitric oxide synthase 1 adaptor protein)
- OPRM1 (opioid receptor mu 1)
- OR10H3 (olfactory receptor family 10 subfamily H member 3)
- RBFOX1 (RNA binding fox-1 homolog 1)
- TAS2R16 (taste 2 receptor member 16)
- VSNL1 (visinin like 1)
